Disease: goiter
Species: Xenopus tropicalis
Database: Alliance of Genome Resources disease annotations
Description: A thyroid gland disease that involves an abnormal enlargement of the thyroid gland.
Identifier: DOID:12176
Synonyms: goiters; goitre
Parent terms: is a thyroid gland disease
Child terms with annotated genes: Graves' disease (68); nodular goiter (4)
Evidence codes: IEA electronic annotation

Associated genes (4):
- slc26a4 (solute carrier family 26 member 4 gene 1): implicated via orthology, IEA based on SLC26A4 (Hsa)
- tg (thyroglobulin): implicated via orthology, IEA based on TG (Hsa)
- slc26a4l (solute carrier family 26 member 4 like): implicated via orthology, IEA based on SLC26A4 (Hsa)
- tek (TEK receptor tyrosine kinase): marker via orthology, IEA based on Tek (Rno)

Further genes annotated to more specific terms (69):
- adipoq (adiponectin, C1Q and collagen domain containing)
- adrb2 (adrenoceptor beta 2)
- btn2a1 (butyrophilin subfamily 2 member A1)
- btnl8 (butyrophilin like 8)
- c4a (complement C4A (Rodgers blood group))
- ca1 (carbonic anhydrase I)
- cat (catalase, gene 1)
- cat.2 (catalase, gene 2)
- cat.3 (catalase, gene 3)
- cd40 (CD40 molecule, TNF receptor superfamily member 5)
- cd40lg (CD40 ligand (TNF superfamily, member 5, hyper-IgM syndrome))
- ctla4 (cytotoxic T-lymphocyte associated protein 4)
- cyp1a1 (cytochrome P450 family 1 subfamily A member 1)
- dicer1 (dicer 1, ribonuclease III)
- dnmt1 (DNA methyltransferase 1)
- esr2 (estrogen receptor 2)
- fas (Fas cell surface death receptor)
- fkbp1b (FKBP prolyl isomerase 1B)
- foxi1 (forkhead box I1)
- gc (group-specific component (vitamin D binding protein))
- ifng (interferon gamma)
- igf1 (insulin like growth factor 1)
- igf1r (insulin like growth factor 1 receptor)
- il10 (interleukin 10)
- il18 (interleukin 18 gene 1)
- il1b (interleukin 1 beta)
- il6 (interleukin 6)
- il6r (interleukin 6 receptor)
- itgb3 (integrin subunit beta 3)
- kif1a (kinesin family member 1A)
- LOC100485074 (butyrophilin subfamily 3 member A2)
- LOC100485233 (putative selection and upkeep of intraepithelial T-cells protein 1 homolog)
- LOC100490385 (glutathione S-transferase P 1)
- LOC100494525 (butyrophilin-like protein 10)
- LOC100494743 (intercellular adhesion molecule 5)
- LOC100494903 (intercellular adhesion molecule 5)
- LOC100495215 (selection and upkeep of intraepithelial T-cells protein 2-like)
- LOC100495695 (butyrophilin-like protein 8)
- LOC100496716 (interleukin-18)
- LOC100496798 (butyrophilin subfamily 1 member A1)
- LOC100496876 (selection and upkeep of intraepithelial T-cells protein 2)
- LOC100497039 (selection and upkeep of intraepithelial T-cells protein 2)
- LOC100497195 (selection and upkeep of intraepithelial T-cells protein 2)
- LOC101730710 (glutathione S-transferase P 1)
- LOC101731430 (selection and upkeep of intraepithelial T-cells protein 2-like)
- LOC101731445 (butyrophilin-like protein 10)
- LOC101733331 (butyrophilin subfamily 3 member A2)
- LOC101733514 (selection and upkeep of intraepithelial T-cells protein 1)
- LOC101733573 (butyrophilin subfamily 3 member A2)
- LOC101733623 (selection and upkeep of intraepithelial T-cells protein 2)
- LOC105945166 (selection and upkeep of intraepithelial T-cells protein 1)
- LOC105946938 (interleukin-1 beta-like)
- lta (lymphotoxin alpha)
- mhc1-uaa (major histocompatibility complex, class I, UA alpha chain)
- mhc1-uca (major histocompatibility complex, class 1, UC alpha chain)
- mhc2-daa (major histocompatibility complex, class II, DA alpha)
- mhc2-dab (major histocompatibility complex, class II, DA beta)
- mthfr (methylenetetrahydrofolate reductase (NAD(P)H))
- ogg1 (8-oxoguanine DNA glycosylase)
- pparg (peroxisome proliferator activated receptor gamma)
- ptpn22 (protein tyrosine phosphatase non-receptor type 22)
- serpine1 (serpin peptidase inhibitor, clade E (nexin, plasminogen activator inhibitor type 1), member 1)
- slc25a16 (solute carrier family 25 member 16)
- tnf (tumor necrosis factor)
- tp53 (tumor protein p53)
- tshr (thyroid stimulating hormone receptor)
- vdr (vitamin D receptor)
- vegfa (vascular endothelial growth factor A)
- vegfb (vascular endothelial growth factor B)
